Organism: Homo sapiens
Source: Enrichr library Virus-Host PPI P-HIPSTer 2020
Set type: human proteins that interact, or are predicted to interact, with a virus or viral protein
Resource: http://phipster.org/

Genes (21):
- H2AC4 (H2A clustered histone 4)
- GRB2 (growth factor receptor bound protein 2)
- YWHAE (tyrosine 3-monooxygenase/tryptophan 5-monooxygenase activation protein epsilon)
- TCERG1 (transcription elongation regulator 1)
- CTNNB1 (catenin beta 1)
- CHERP (calcium homeostasis endoplasmic reticulum protein)
- BAG3 (BAG cochaperone 3)
- PRPF40A (pre-mRNA processing factor 40A)
- EP300 (EP300 lysine acetyltransferase)
- TRIM28 (tripartite motif containing 28)
- FN1 (fibronectin 1)
- H4C1 (H4 clustered histone 1)
- NPM1 (nucleophosmin 1)
- HLA-C (major histocompatibility complex, class I, C)
- YWHAG (tyrosine 3-monooxygenase/tryptophan 5-monooxygenase activation protein gamma)
- H2BC21 (H2B clustered histone 21)
- AFMID (arylformamidase)
- APP (amyloid beta precursor protein)
- UBC (ubiquitin C)
- CDK2 (cyclin dependent kinase 2)
- H2AC7 (H2A clustered histone 7)

Gene list: Human adenovirus Chiba_E086/2012 DNA binding protein (gene: E2A)
